# Bergmann cell, Cerebellum

Organism: Mus musculus
Source: CellMarker 2.0
Tissue: Cerebellum
Condition: normal

Marker genes (2):
- Gdf10 (growth differentiation factor 10): experiment (PMID 34616064)
- Mybpc1 (myosin binding protein C, slow-type): experiment (PMID 30923225)

Papers: Slide-seq: A Scalable Technology for Measuring Genome-Wide Expression at High Spatial Resolution. Science (New York, N.Y.) 2019 (PMID 30923225) | A transcriptomic atlas of mouse cerebellar cortex comprehensively defines cell types. Nature 2021 (PMID 34616064)
